Organism: Rattus norvegicus
Source: Rat Genome Database disease ontology annotations
Evidence codes: ISO sequence orthology

Genes annotated directly (1):
- Bcas3 (BCAS3, microtubule associated cell migration factor): ISO from OMIM; ISO from ClinVar PMID:25741868

Disease: Hengel-Maroofian-Schols syndrome
A syndrome characterized by infant or early childhood onset, impaired intellectual development with poor or absent speech, pyramidal signs, microcephaly, short stature, and dysmorphic facial features has material basis in homozygous or compound heterozygous mutation in the BCAS3 gene on chromosome 17q23.
Identifier: DOID:0070408
Synonyms: HEMARS; neurodevelopmental disorder with spasticity, facial dysmorphism, and brain abnormalities
Parent terms: is a autosomal recessive disease; is a syndrome; is a Neurodevelopmental Disorders; is a Muscle Spasticity; is a Craniofacial Abnormalities
